Organism: Canis lupus familiaris
Source: Gene Ontology annotations
Aspect: biological process
Evidence codes: IEA electronic annotation

Genes annotated directly (1):
- CASK (calcium/calmodulin dependent serine protein kinase): involved in, IEA

Further genes annotated to more specific terms (62):
ADAMTS12, AGT, AGTR2, ANGPT1, ATP2B4, CADM4, CER1, CHRD, CHRDL1, CHRDL2, CREB3L1, CXCL13, DAB2IP, DAND5, DLX1, EMILIN1, ERFE, FBN1, FSTL3, GDF3, GPC1, GPR155, GREM1, HGS, HIPK2,
HTRA3, LEMD2, LEMD3, LOC102152602, MMRN1, MMRN2, NBL1, NEDD4, NOG, NOTCH1, PIK3CB, PTPN1, SHISA2, SKI, SKIL, SKOR1, SKOR2, SMAD6, SMAD7, SMURF1, SMURF2, SORL1, SOST, SPART, SPRY1,
SPRY2, SPRY3, SPRY4, SULF1, SULF2, THBS1, TMEM53, TNFAIP6, TRIM33, VWC2, VWC2L, WNT1

GO term: negative regulation of cellular response to growth factor stimulus
Any process that decreases the rate, frequency, or extent of a change in state or activity of a cell (in terms of movement, secretion, enzyme production, gene expression, etc.) as a result of a growth factor stimulus.
Identifier: GO:0090288
Parent terms: is a negative regulation of response to stimulus; is a regulation of cellular response to growth factor stimulus
Regulates: negatively regulates cellular response to growth factor stimulus
Child terms with annotated genes: negative regulation of BMP signaling pathway (37); negative regulation of vascular endothelial growth factor receptor signaling pathway (8); negative regulation of fibroblast growth factor receptor signaling pathway (10); negative regulation of neurotrophin TRK receptor signaling pathway (2); negative regulation of cellular response to vascular endothelial growth factor stimulus (7); negative regulation of cellular response to transforming growth factor beta stimulus (1); negative regulation of cell chemotaxis to fibroblast growth factor (1); negative regulation of cellular response to hepatocyte growth factor stimulus (1)
